Organism: Mus musculus
Source: miEAA, miRWalk GO mature

microRNAs (9):
- mmu-miR-149-5p
- mmu-miR-181a-5p
- mmu-miR-223-3p
- mmu-miR-301b-3p
- mmu-miR-30e-5p
- mmu-miR-324-3p
- mmu-miR-425-5p
- mmu-miR-7b-5p
- mmu-miR-9-5p

microRNA set: GO0022414 reproductive process
